extravillous trophoblast, placenta
Homo sapiens, Human Reference Atlas ASCT+B tables

Located in: chorionic ectoderm (from chorion); chorionic ectoderm (from chorionic plate); cell island; septum
Organ: placenta
References: https://doi.org/10.1016/0198-8859(93)90138-Q; https://doi.org/10.1016/j.jim.2003.03.001; https://doi.org/10.1053/plac.2000.0559; https://doi.org/10.1095/biolreprod.106.055244; PMID:8804361

Gene markers (4):
- HLA-G (major histocompatibility complex, class I, G)
- KRT7 (keratin 7)
- MCAM (melanoma cell adhesion molecule)
- PLAC8 (placenta associated 8)
